ZNF142 (zinc finger protein 142)
Homo sapiens, ChEA3 tissue library, all tissues

Content: genes co-expressed with the factor in samples of this tissue

Co-expressed genes (300):
POMGNT1, TAB1, ZNF875, RP11-399E6.2, HIC1, NIFK, AC009474.2, RP11-464D20.2, RPS12P18, FBXO6, ABI3, NIFKP3, STK10, RP11-321A17.3, OLFML2A, RPL31P3, ATP5MC2P4, RPS8P10, RP4-631H13.6, RPL23AP17, RPL23AP91, RPL36AP21, RPS12P23, RP11-522B15.1, ERCC2,
RPL27AP, RPL23AP96, RPL10P14, RPSAP19, ZNF444, VAMP1, STX18, SLFN13, RPL23AP77, RPL23AP46, RP11-983G14.3, RPL14P3, KMT2D, NDUFB2, SNAI3, SIRT7, TPT1P9, C10orf55, CD244, KCTD10, RPL36AP15, RPL23AP15, AHCYL2, ZC3H18, RP11-561C5.4,
SETD1B, ACBD5, RPL17P44, SH3BP1, OSBPL5, VEGFB, ACCS, BCAP31P1, POLRMT, RP11-57C19.2, EDEM1, RP11-85G20.2, ANKRD18A, RPL36AP43, TBC1D13, GOLGA2P7, ESYT3, RPL23AP58, HGS, PRR14, SNX8, ABHD16B, FAM149A, KRT18P34, SRCAP,
RPL31, RP11-477G18.1, TRIM69, CYTH1, CH17-39B16.5, ZFAND3, UCHL5, EIF2B5, CTD-2540L5.9, RAX2, TTLL12, RP11-1212A22.1, RP11-346C16.4, FNBP4, MEPCE, POLR2E, LYLDT1, ATP5PDP4, MLLT6, WIZ, HNRNPCP1, TEX11, SAMD4B, RPL31P49, HCFC1,
PPP2R3B, CCDC88C, AB019441.29, CLIC3, SH3GL3, RPL36AP13, RPL37P23, PPRC1, SYMPK, KCNJ18, IKBKG, RAB43, SPINDOC, SCAP, SF1, GTPBP1, CREB3, PDE10A, SEC16A, RP11-771F20.1, PCNX3, EEF1A1P14, SRRM2, PPP2R2A, CPSF1P1,
HYAL1, ARHGEF15, MNT, RP11-112J1.1, KMT2B, FCRL3, TRRAP, ENTPD6, ATXN2L, PRRC2A, ZNF396, MGAT5, SF3A1, UCK2, SUPT7L, PRR12, PPP1R13B, ULK3, RAPGEF1, CAPN15, MAPK8IP3, PHRF1, DGKZ, DHX37, AC025263.3,
ZNF592, RPL23AP42, GS1-124K5.12, RP3-476K8.4, RAI1, ACIN1, BMAL2, SPRED2, SNX31, IQGAP2, PIDD1, PEX19, GUSBP6, RP11-302I18.1, MAZ, NUMA1, ILF3, TRAF7, PRPF8, PLAAT4, CACNA1F, PRKD2, TIGIT, CIC, REXO1,
CEP72, TSPAN17, CIZ1, SKI, SIK3, PRR16, BRPF3, INTS1, GUSBP8, RP11-624D20.1, RASSF5, POM121, ZDHHC8, SBF1, MUS81, FAM199X, MYBBP1A, FAM193B, WDR11, RPTOR, DNMT1, HNRNPUL1, GSK3A, RP11-341D18.5, INCENP,
RP11-170M17.2, SBNO2, KAT6A, TCF20, ATP1B4, NCOR2, SF3B3, PPP6R1, HERC2, AMBRA1, KMT2A, TICRR, RP11-438J1.1, SIN3A, TET3, ZMIZ2, CHERP, SMPD4, ZNF536, HTT, POLR1A, GCN1, PKN1, ZC3H7B, PSME3,
SETD1A, UPF1, UPK3BL1, CPT1C, ZNF584, U2AF2, SIPA1L3, RPUSD2, CNOT3, DDX11, BRD2, RP11-30B1.1, DHX30, RNF114, DISP1, ATXN7L3, MYO3A, POLR2A, CAD, SMG6, TMEM52B, BICDL1, RP11-958N24.1, SCAF1, ATP13A1,
PRRC2B, PTBP1, RP11-371A22.1, NSD2, ANKRD52, CABIN1, NUP210, DHX9, BAZ2A, PDPK2P, CHD3, RP11-731C17.1, PKD1P1, TRIM14, HUWE1, RP5-1198O20.5, FAM20B, TAOK2, PLCE1, BCL9L, TBCD, LRRC37A14P, LIG1, SH2B1, RAVER1,
FBRS, PPAN-P2RY11, AKTIP, AMPD2, RP11-5A19.5, NOP9, KRT18P52, MEI1, LRRC45, AC007389.1, SMG5, DHX34, GBA2, RALY, SEPTIN9, VWA5B1, PTPRJ, TLE5, EIF4G1, HROB, LONP1, SUPT5H, RP11-2C24.5, PKD1, UBE2Q2
